Organism: Danio rerio
Source: FishEnrichr library GO Biological Process GeneRIF Predicted zscore
Set type: genes predicted for the term from their co-expression with genes already linked to it

Genes (94):
- cenpw (centromere protein W)
- selenon (selenoprotein N)
- vox (ventral homeobox)
- mmp14b (matrix metallopeptidase 14b (membrane-inserted))
- amotl2a (angiomotin like 2a)
- nusap1 (nucleolar and spindle associated protein 1)
- ccnd1 (cyclin D1)
- wnt5b (wingless-type MMTV integration site family, member 5b)
- bmp2b (bone morphogenetic protein 2b)
- dhfr (dihydrofolate reductase)
- hspb1 (heat shock protein family B (small) member 1)
- dld (deltaD)
- tbxta (T-box transcription factor Ta)
- pcdh18b (protocadherin 18b)
- pcna (proliferating cell nuclear antigen)
- her1 (hairy-related 1)
- apela (apelin receptor early endogenous ligand)
- arf5 (ADP-ribosylation factor 5)
- gpc4 (glypican 4)
- fgf10a (fibroblast growth factor 10a)
- selenoh (selenoprotein H)
- smad1 (SMAD family member 1)
- foxi1 (forkhead box i1)
- dpy30 (dpy-30 histone methyltransferase complex regulatory subunit)
- cdx4 (caudal type homeobox 4)
- sae1 (SUMO1 activating enzyme subunit 1)
- msgn1 (mesogenin 1)
- her7 (hairy and enhancer of split related-7)
- rasl11b (RAS-like, family 11, member B)
- wls (Wnt ligand secretion mediator)
- fbl (fibrillarin rRNA 2'-O-methyltransferase)
- ajuba (ajuba LIM protein)
- cyp26a1 (cytochrome P450 family 26 subfamily A member 1)
- snu13b (SNU13 homolog, small nuclear ribonucleoprotein b (U4/U6.U5))
- sdc2 (syndecan 2)
- pax9 (paired box 9)
- cdk1 (cyclin dependent kinase 1)
- cdkn1ca (cyclin dependent kinase inhibitor 1Ca)
- sox19a (SRY-box transcription factor 19a)
- foxc1b (forkhead box C1b)
- prp
- snw1 (SNW domain containing 1)
- ackr3b (atypical chemokine receptor 3b)
- mcc (MCC regulator of WNT signaling pathway)
- pbx4 (pre-B-cell leukemia transcription factor 4)
- ryk (receptor like tyrosine kinase)
- gar1 (GAR1 ribonucleoprotein)
- dlx3b (distal-less homeobox 3b)
- snai1a (snail family zinc finger 1a)
- gsc (goosecoid)
- fn1a (fibronectin 1a)
- sp5l (Sp5 transcription factor-like)
- tp53 (tumor protein p53)
- mmp14a (matrix metallopeptidase 14a (membrane-inserted))
- crabp2a (cellular retinoic acid binding protein 2, a)
- ism1 (isthmin 1)
- eif1axb (eukaryotic translation initiation factor 1A X-linked b)
- slc2a10 (solute carrier family 2 member 10)
- ifitm5 (interferon induced transmembrane protein 5)
- ybx1 (Y box binding protein 1)
- serpinh1b (serpin peptidase inhibitor, clade H (heat shock protein 47), member 1b)
- dvl2 (dishevelled segment polarity protein 2)
- ddx39ab (DExD-box helicase 39Ab)
- yap1 (Yes1 associated transcriptional regulator)
- dlx5a (distal-less homeobox 5a)
- crabp2b (cellular retinoic acid binding protein 2, b)
- net1 (neuroepithelial cell transforming 1)
- eif4ebp3l (eukaryotic translation initiation factor 4E binding protein 3, like)
- vrtn (vertebrae development associated)
- smo (smoothened, frizzled class receptor)
- fzd7a (frizzled class receptor 7a)
- kri1 (KRI1 homolog)
- ruvbl2 (RuvB-like AAA ATPase 2)
- ephb4b (eph receptor B4b)
- id1 (inhibitor of DNA binding 1, HLH protein)
- hdac1 (histone deacetylase 1)
- tbx16 (T-box transcription factor 16)
- znf703 (zinc finger protein 703)
- sfrp1a (secreted frizzled-related protein 1a)
- bmper (BMP binding endothelial regulator)
- psenen (presenilin enhancer, gamma-secretase subunit)
- sox11a (SRY-box transcription factor 11a)
- arf1 (ARF GTPase 1)
- ptbp1a (polypyrimidine tract binding protein 1a)
- hes6 (hes family bHLH transcription factor 6)
- slc43a1a (solute carrier family 43 member 1a)
- ssrp1a (structure specific recognition protein 1a)
- nog1 (noggin 1)
- col10a1a (collagen, type X, alpha 1a)
- dkc1 (dyskerin pseudouridine synthase 1)
- kremen1 (kringle containing transmembrane protein 1)
- gata2a (GATA binding protein 2a)
- elavl1a (ELAV like RNA binding protein 1a)
- foxc1a (forkhead box C1a)

Gene set: regulation of retinoic acid receptor signaling pathway (GO:0048385)
